Organism: Homo sapiens
Source: Human Phenotype Ontology gene annotations

Genes with this phenotype in their diseases (1):
- AHCY (adenosylhomocysteinase): hypermethioninemia with deficiency of S-adenosylhomocysteine hydrolase (OMIM:613752, 1/1)

Phenotype: Decreased hepatic echogenicity
Reduced echogenicity of liver tissue on sonography, manifested as an increased amount of black on the screen of the sonography device.
Identifier: HP:0031143
Synonyms: Hypoechogenic liver
Parent terms: is a Abnormal hepatic echogenicity
